# POU2F1 human tf ARCHS4 coexpression

Organism: Homo sapiens
Source: Enrichr library ARCHS4 TFs Coexp
Set type: genes whose expression correlates most with the named gene across public RNA-seq samples
Resource: http://amp.pharm.mssm.edu/archs4

Genes (299):
ZNF462, CCDC150, HSPE1, DNMT3A, CELF1, HIC2, ZNF714, ZNF445, COA1, ANOS1, PRRC2C, AASS, RIC8B, RSKR, IGF2BP3, ARHGAP28, PLEKHG4B, PIK3C2A, ZMYND8, NLGN4X, DICER1, NANOG, SFT2D2, PHC1, ZIC5,
DCAF16, GULP1, KLHL23, TNKS, NUCKS1, STOX2, DDX52, HMGB3, ARID1B, PRDM14, ZNF253, STRBP, G2E3, MMS22L, ROR1, RBM25, TDRP, PSIP1, VASH2, ADAMTS19, TRIM71, FAT3, FBN3, FZD3, PODXL,
DHX33, ZNF814, VRTN, TNRC6A, ADAMTSL3, OTX2, SINHCAF, PIMREG, RP11-1023L17.1, MIPOL1, RPAP2, ATXN3, ZNF43, HHLA1, POU3F3, DDX6, ARL10, IRX2, ZNF770, ZNF532, GPC2, ZIC2, MEIS3, SRGAP3, ZNF8,
TUT4, N4BP2, GREB1L, SKIDA1, PBRM1, POU5F1, HNRNPA1P54, TUBB2B, APELA, PHF14, STK33, ZSCAN10, LRRC49, BPTF, PATZ1, ZFP42, ZNF587B, ZNF738, CHML, ABHD12B, KNOP1, LRRN1, STARD9, SNRPF, DEPDC1B,
CLSPN, NSD1, IGF2BP1, KIAA1328, SUZ12P1, TCF7L1, UBR5, SETD5, PNISR, SEMA6A, FNBP1L, SYT6, RIMKLB, MTF2, PLCXD1, NR6A1, DRAXIN, DPPA4, SLC7A3, NEDD4, QSER1, KANSL1, FAM124A, ADGRV1, BEND3,
E2F5, DHX36, SGO1, ZNF397, PHF21B, FSIP2, ANKRD18CP, ATAD5, PHIP, SLC16A1, ZNF292, FBXO22, EPHA1, SFPQ, MTA3, PTCH1, ARID1A, ZBTB8B, KIAA1958, HELLS, RBPMS2, FOXH1, TRIM24, TET1, RSRC2,
MAB21L3, VANGL2, CACHD1, BDP1, CENPE, PCDH8, ACVR2B, SFRP2, ARID3B, RPP14, CTBP2, SBK1, MAP6, ZNF195, ABI2, DNMT3B, GLB1L3, YLPM1, CHD7, LRP6, POGZ, KMT2A, SRRM1, SHPRH, SMC3,
USP44, CBX5, SON, EMX2, AKIRIN1, ALDH7A1, KIF20B, C13orf42, GRAMD4P3, TERF1, SRSF10, TMSB15A, WTIP, SPINK9, ZNF423, SALL4, UBN2, PCDHA10, LIN28A, CNMD, HNRNPA1, MIS18A, ARK2C, FUBP1, WNK3,
IL17RD, CRIPTO, FAM133B, ZNF519, POLR3G, BCL9, SMARCC1, PAICS, PRPF38B, PRR14L, ZNF589, FGD4, RCC2, SNRPD1, NOL9, ZNF850, ASB3, GABRB3, NKAIN1, NLN, MCM8, H3-3A, FZD7, NOPCHAP1, SALL1,
PBX1, GLI2, AFG2A, ZNF431, JARID2, MLLT10, CCDC88A, ZGRF1, RUMY2, RP11-382A20.3, GTF2IP1, CBX2, RIF1, RND2, MIB1, INTU, FRAS1, SEPHS1, CENPV, TAOK1, BMPR1A, SCAI, MORC4, SERF1B, ADD2,
MSH6, KDM5B, MED28, RCN2, AUTS2, GATAD2B, ZNF562, LINC02210, AFDN, L1TD1, TIA1, LRP8, ZNF281, CHEK1, IREB2, NASP, JADE1, MYH10, CEP97, SOX2, MAGI1, RSF1, SALL2, MYEF2, BAZ2B,
CYP2S1, SMAD2, RCOR2, HIP1, ZNF100, WDHD1, ZNF121, RP11-124L9.2, ZNF608, MSH2, GJC1, GDF11, ZNF793, FLVCR1, MGA, ZIC3, CEP78, MGAT4C, ZC3H13, HDAC2, TNRC6B, RNFT2, MYSM1, FAM222B
